Organism: Homo sapiens
Source: DisGeNET, all sources
Class: Neoplastic Process

Score 0.3 or more (1):
- TET2 (tet methylcytosine dioxygenase 2)

Score 0.1 to 0.3 (1):
FANCB

Score below 0.1, mostly text-mined (47):
CD34, RUNX1, CCR7, EPO, MECOM, GATA2, KMT2A, ACHE, BCHE, BCL2, BCR, CBL, CDKN2B, CHEK1, CSF3, ETV6, FLT3, HLA-DRB1, ITGA2B, MCL1, NCAM1, NRAS, RARS1, SRSF2, SPN,
THPO, THY1, U2AF1, VEGFA, MOGS, DLK1, AKAP12, ACSL6, SF3B1, IGHV1-12, ACSL5, CIP2A, HPSE2, NSD1, DERL1, ATAD1, ASXL1, ILDR1, MIR29B1, MIR29B2, VIM2P, LOC102724594

Disease: Refractory anaemia with excess blasts
UMLS: C0002894
